PHOSPHO1
Homo sapiens, miEAA, miRTarBase mature

microRNAs (6):
- hsa-miR-3190-3p
- hsa-miR-3202
- hsa-miR-4493
- hsa-miR-4533
- hsa-miR-6821-5p
- hsa-miR-6853-5p
